Organism: Mus musculus
Source: CellMarker 2.0
Tissue: Bone marrow
Condition: Non-Hodgkin's Lymphoma

Marker genes (3):
- Adgre1 (adhesion G protein-coupled receptor E1): reported as F4/80; experiment (PMID 35134139)
- Cd68 (CD68 antigen): experiment (PMID 35134139)
- Csf1r (colony stimulating factor 1 receptor): experiment (PMID 35134139)

Cell type: Macrophage, Bone marrow, Non-Hodgkin's Lymphoma
Cell Ontology: CL:0000235
Papers: Targeting macrophages for enhancing CD47 blockade-elicited lymphoma clearance and overcoming tumor-induced suppression. Blood 2022 (PMID 35134139)
